Organism: Homo sapiens
Source: ChEA3, GTEx co-expression library
Content: the 300 genes whose expression follows the factor's most closely across GTEx samples

Co-expressed genes (300):
AVPR1B, OR10G3, POMC, NNAT, LMX1A, RASD1, RAB3B, INSM1, CRHR1, C17orf107, HFM1, LHX3, GNB3, CHST8, TMEM61, PRL, IGSF1, ZBTB49, PHF21B, COL22A1, NLRP1, SIX6, BAIAP3, FFAR4, REC8,
CHRNE, ZNF10, PCSK1N, ASIC4, ARFGAP1, POU1F1, DMBX1, PLD3, MIR7-3HG, LINC01776, GAL, PROP1, ARHGAP36, NKX1-1, SCG5, TSHB, NEUROD4, FOXO6, CFC1, NPTX2, NRG3-AS1, TAC4, LINC01201, GPR50-AS1, ASCL1,
NELFCD, C21orf58, VWA7, EOLA1-DT, GHSR, LINC01586, MYO15A, KCNH6, NSG1, SERTM1, RIMBP2, EMC10, ADGRD2, COG7, CUTA, ABCA7, CDKN2A, SCG2, GCK, KSR2, C2CD4A, TMEM63C, DPH1, MBTPS1, CGA,
P3H3, SAMD11, NPHP4, LHB, COQ8B, CHGB, TRPC3, HTATSF1, CFAP91, ABCC8, GJB7, P4HTM, GOLGA2, FAM163A, MIR1179, GH1, TP53BP1, KRABD3, FBXO16, QSOX2, AMPD2, PAXBP1-AS1, ZFR2, CUL7, CLDN9,
LINC00665, ANAPC1P1, LINC00632, TRHR, ZSCAN1, GNAS, ZNF667, PLAGL1, SMPD4, TGFBR3L, EME2, MIR503HG, PLXNA3, CDRT4, ZNF571, YIPF2, JAG2, COL9A2, ZP1, GOLGA3, VWDE, TRPC7, ABHD16A, GPR50, AGO3,
NCOR2, PPP1R37, CERK, NAALAD2, RTEL1, CPSF7, STK33, TSPYL2, LINC00052, RHBDD2, BPIFB3, RING1, HCFC1, AHI1, GJD2, RTBDN, PILRB, TTC3, RADX, SLC4A8, EOLA2-DT, ZBTB9, RPRM, NAT16, UGT2A2,
C14orf39, HES6, COL11A2, RTL5, MIAT, ZNF331, UNC79, PTPRN, XRCC1, IFT27, RAX2, AP3D1, SYNGAP1, UGT2A1, ARMCX2, PRLHR, C2orf15, ZSWIM8, NTN5, CITED1, DRD2, OTOS, MAGED1, CPNE7, ATP6V0E2-AS1,
CNGA3, GPR61, CEP126, MIR200CHG, IL17RC, TMEM179, CBARP, CFAP47, IRS4, RGS16, GSE1, PTPN23, RNF224, CELF3, ALOX12P2, PHC1, PCDHB1, MEG9, ZNF140, AP1G2, MEAF6, DBX1, MDK, GHRHR, RPH3AL,
DMRTA2, FAAP20, TRRAP, MBD6, RNF139-DT, CPEB1-AS1, SEZ6L2, RAB36, MAGED2, KMT5C, SSR4, CCR10, SPINT2, TSC2, SGSM2, EFHC1, FANCL, SNTG2, HDAC6, TMEM244, ARF1, NUMBL, CCDC24, CFAP95, AAAS,
CRYBA2, TTC8, ATP8A2, MARCHF9, ZNF76, TUSC3, NUDT14, SH3GLB2, MEG3, FSIP2-AS1, LZTR1, SFT2D2, PYGO2, BRF1, CACNA1D, GPR173, TMEM214, SCFD1, VWA5A, TNFRSF11A, FBXL9P, DZIP3, ZRANB2, MIB2, CHD5,
TMEM259, PBXIP1, WDR6, ZMAT1, TPH2, SLC26A11, DNAJC3-DT, LINC02082, POFUT2, TP53I13, DMRTC1B, CCDC30, VEPH1, NPBWR2, FAM227A, FBXO31, TENM4, STAG3L5P, LINC00269, THAP7, TMEM234, CHPF2, L3MBTL1, EYA1, PGAP1,
FKBP2, WDR73, NAA40, JPX, RPGR, IFT172, ZNF674-AS1, PACRG, NME3, KCNH2, SEC13, ARL1, TCTN1, ATG13, TRO, ZNF540, MTRFR, CELSR3, CPEB1, B9D1, SAMSN1-AS1, HOOK2, PTOV1, ORAI2, TNRC6A

Transcription factor: TBX19 (T-box transcription factor 19)
